Organism: Homo sapiens
Source: Gene Ontology annotations
Aspect: biological process
Evidence codes: IBA biological aspect of ancestor; IDA direct assay; IEA electronic annotation; IMP mutant phenotype; ISS sequence or structural similarity

Genes annotated directly (10):
- ARF6 (ARF GTPase 6): involved in, IDA PMID:10036235; IMP PMID:10913182
- DLG1 (discs large MAGUK scaffold protein 1): involved in, IDA PMID:14699157
- KCNC3 (potassium voltage-gated channel subfamily C member 3): involved in, IDA PMID:26997484
- LCP1 (lymphocyte cytosolic protein 1): involved in, ISS
- LLGL1 (LLGL scribble cell polarity complex component 1): involved in, IDA PMID:7542763; IBA
- MISP (mitotic spindle positioning): involved in, IMP PMID:23509069
- NCKAP1L (NCK associated protein 1 like): involved in, IMP PMID:16417406; IMP PMID:32647003; ISS; IBA; 1 more
- PLEK (pleckstrin): involved in, IDA PMID:10497244
- RAB13 (RAB13, member RAS oncogene family): involved in, ISS
- RHOQ (ras homolog family member Q): involved in, IMP PMID:11821390; IBA; IEA

Genes annotated directly: involved in, IBA (6):
- LLGL2 (LLGL scribble cell polarity complex component 2)
- ROCK1 (Rho associated coiled-coil containing protein kinase 1)
- ARPC1B (actin related protein 2/3 complex subunit 1B)
- NCKAP1 (NCK associated protein 1)
- ROCK2 (Rho associated coiled-coil containing protein kinase 2)
- ARPC1A (actin related protein 2/3 complex subunit 1A)

Genes annotated directly: involved in, IEA (4):
- EPB41L1 (erythrocyte membrane protein band 4.1 like 1)
- EPB41 (erythrocyte membrane protein band 4.1)
- EPB41L2 (erythrocyte membrane protein band 4.1 like 2)
- EPB41L3 (erythrocyte membrane protein band 4.1 like 3)

Further genes annotated to more specific terms (15):
ACTR3, ACTR3B, ACTR3C, ANLN, ARPC2, EZR, IQGAP1, IQGAP2, IQGAP3, PDCD6IP, PLEC, RACGAP1, RTKN, VIL1, VPS4A

GO term: cortical actin cytoskeleton organization
A process that is carried out at the cellular level which results in the assembly, arrangement of constituent parts, or disassembly of actin-based cytoskeletal structures in the cell cortex, i.e. just beneath the plasma membrane.
Identifier: GO:0030866
Synonyms: actin cortex stabilization; cortical actin cytoskeleton organisation; cortical actin cytoskeleton stabilization
Parent terms: is a actin cytoskeleton organization; is a cortical cytoskeleton organization
Child terms with annotated genes: actin cortical patch organization (4); actomyosin contractile ring organization (9); terminal web assembly (2)
